Organism: Drosophila melanogaster
Source: Gene Ontology annotations
Aspect: biological process
Evidence codes: IMP mutant phenotype

Genes annotated directly (5):
- TfAP-2 (Transcription factor AP-2): involved in, IMP PMID:11262226
- Mnn1 (Menin 1): involved in, IMP PMID:16930585
- pb (proboscipedia): involved in, IMP PMID:15190377
- Dll (Distal-less): involved in, IMP PMID:17027238
- wg (wingless): involved in, IMP PMID:17027238

Further genes annotated to more specific terms (1):
- spdi (split discs)

GO term: proboscis development
The process whose specific outcome is the progression of the proboscis over time, from its formation to the mature structure.
Identifier: GO:0048728
Parent terms: is a animal organ development; part of clypeo-labral disc development
Child terms with annotated genes: proboscis morphogenesis (1)
